Organism: Mus musculus
Source: MSigDB 2026.2.Mm, GO molecular function

Members (5):
- Ero1a (endoplasmic reticulum oxidoreductase 1 alpha)
- Ero1b (endoplasmic reticulum oxidoreductase 1 beta)
- Gfer (growth factor, augmenter of liver regeneration)
- Qsox1 (quiescin Q6 sulfhydryl oxidase 1)
- Qsox2 (quiescin Q6 sulfhydryl oxidase 2)

Gene list: GOMF_FLAVIN_DEPENDENT_SULFHYDRYL_OXIDASE_ACTIVITY
flavin-dependent sulfhydryl oxidase activity
Exact source: GO:0016971
